cavernous artery
Homo sapiens, Harmonizome dataset TISSUES Text-mining Tissue Protein Expression Evidence Scores

Any of several small branches of the internal carotid artery that supply the trigeminal ganglion and the walls of the cavernous and petrosal sinuses. (BRENDA Tissue and Enzyme Source Ontology, BTO_0002996)

Set type: tissue
Association: protein-tissue associations from automated text-mining of biomedical literature
Measurement: association by text-mining

Genes (19):
MAEA, PDE5A, DDX52, ANXA5, PRKG1, PDE4A, NOS3, ARHGDIA, CD34, INA, HAS1, EDN1, SHBG, GUCY2C, NPR1, CLDN5, ACHE, ADM, CDH5
